Organism: Xenopus tropicalis
Source: Gene Ontology annotations
Aspect: biological process
Evidence codes: IBA biological aspect of ancestor; IEA electronic annotation

Genes annotated directly (2):
- bax (BCL2-associated X protein): acts upstream of or within, IEA | involved in, IBA
- bid (BH3 interacting domain death agonist): acts upstream of or within, IEA

Genes annotated directly: involved in, IBA (6):
- bak1 (BCL2 antagonist/killer 1)
- bcl2 (B-cell CLL/lymphoma 2)
- bcl2l1 (BCL2 like 1)
- bcl2l2 (BCL2-like 2)
- bok (BCL2 family apoptosis regulator BOK)
- mcl1 (MCL1, BCL2 family apoptosis regulator)

GO term: release of cytochrome c from mitochondria
The process that results in the movement of cytochrome c from the mitochondrial intermembrane space into the cytosol, which is part of the apoptotic signaling pathway and leads to caspase activation.
Identifier: GO:0001836
Parent terms: is a apoptotic mitochondrial changes; part of apoptotic signaling pathway
